Organism: Homo sapiens
Source: Enrichr library Rummagene transcription factors
Set type: gene sets mined from supplementary tables of open-access papers
Resource: https://rummagene.com/

Genes (106):
SLC35F3 DNASE1L1 HSPB8 RHCG CES1 ENC1 SESN2 BCL2L1 ZFAND2A IL33R LRRC8E CLGN DDIT3 RANGRF CEBPB KLF4 IFT46 MMP1 PRSS3 STAT5A SLC1A4 CES1P1 ZNF622 FAM219B KLHL21
SUMF2 HMOX1 WSCD1 FOXD1 CDK4 TIPARP BRF2 DNAJC9 HSPA1A GOSR2 VMA12 FOSL2 SEC24C MAZ HTR7 ATF3 WDR25 SARM1 SQSTM1 WDR73 PPP1R15A AFTPH BCDIN3D MB21D2 ITGBL1
RRAGD RASSF1 SLC3A2 FLYWCH1 FADD EPHB6 ID2 ZNF593 ARRDC4 ORMDL2 SH3BP5 DDTL SLFN5 ZFPL1 CPVL CAMK1 SIAH1 GATA6 LONRF3 EEF1D MRPS18A MAFF BEX2 TSPAN1 NFIL3
ZNF333 PRSS1 LAMP3 SLC41A2 HEXA PRSS2 DDT POLR1G PRSS3P2 TXNL4B BEX1 ZNF48 ZSCAN21 ATG101 WDR74 POLR2I ZNF136 RAB39B DUSP14 GPAT3 PMP22 ADPRHL1 FTL XRCC3 TXNIP
COMMD3 SDR39U1 BLVRB SLC46A1 MRM3 LAMC2

Gene set: PMC7335061-41467 2020 17150 MOESM4 ESM.xlsx-Table S6-TOP 100 UPREGULATED AND DOWNREGULATED GENES WITH LIN28B CRISPR KO LIN28B
Study: PMC7335061
